Organism: Danio rerio
Source: FishEnrichr library GO Biological Process GeneRIF
Set type: genes linked to the term through PubMed papers that mention both

Genes (9):
- appb (amyloid beta precursor protein b)
- kif11 (kinesin family member 11)
- ppp1r12a (protein phosphatase 1, regulatory subunit 12A)
- ccndx (cyclin Dx)
- foxc1a (forkhead box C1a)
- inab (internexin neuronal intermediate filament protein, alpha b)
- gle1 (GLE1 RNA export mediator)
- ihhb (Indian hedgehog signaling molecule b)
- lingo1b (leucine rich repeat and Ig domain containing 1b)

Gene list: spinal cord motor neuron differentiation (GO:0021522)
